# maturing renal corpuscle

Organism: Mus musculus
Source: Alliance of Genome Resources curated wild-type expression
Aspect: anatomical structure

Genes expressed here (148):
- Clic5 (chloride intracellular channel 5): (TS23, RNA in situ)
- Adamts1 (ADAM metallopeptidase with thrombospondin type 1 motif 1): (TS26, RNA in situ)
- C1qbp (complement component 1, q subcomponent binding protein): (TS23, RNA in situ)
- Gja3 (gap junction protein, alpha 3): (TS26, RNA in situ)
- 9230104K21Rik (RIKEN cDNA 9230104K21 gene): (TS23, RNA in situ)
- Lyve1 (lymphatic vessel endothelial hyaluronan receptor 1): (TS24, immunohistochemistry) PMID:21181199
- Tdrd5 (tudor domain containing 5): (TS23, RNA in situ)
- Col6a3 (collagen, type VI, alpha 3): (TS23, RNA in situ)
- Optn (optineurin): (TS26, RNA in situ)
- Trp53bp2 (transformation related protein 53 binding protein 2): (TS26, RNA in situ)
- Sema5a (sema domain, seven thrombospondin repeats (type 1 and type 1-like), transmembrane domain (TM) and short cytoplasmic domain, (semaphorin) 5A): (TS23, RNA in situ)
- Tjp1 (tight junction protein 1): (TS26, RNA in situ)
- Slc31a2 (solute carrier family 31, member 2): (TS26, RNA in situ)
- Emilin1 (elastin microfibril interfacer 1): (TS23, RNA in situ)
- Kank1 (KN motif and ankyrin repeat domains 1): (TS26, RNA in situ)
- Cldn1 (claudin 1): (TS26, RNA in situ)
- Lix1l (Lix1-like): (TS23, RNA in situ)
- Aqp1 (aquaporin 1): (TS23, immunohistochemistry)
- Tmod3 (tropomodulin 3): (TS26, RNA in situ)
- Gpc3 (glypican 3): (TS23, RNA in situ)
- Zeb1 (zinc finger E-box binding homeobox 1): (TS23, RNA in situ)
- Npy (neuropeptide Y): (TS27, RNA in situ)
- Egr1 (early growth response 1): (TS23, RNA in situ)
- Nkx3-1 (NK3 homeobox 1): (TS23, RNA in situ)
- Mapt (microtubule-associated protein tau): (TS26, RNA in situ)
- Lamc1 (laminin, gamma 1): (TS26, RNA in situ)
- Col5a2 (collagen, type V, alpha 2): (TS23, RNA in situ)
- Fyn (Fyn proto-oncogene, Src family tyrosine kinase): (TS26, RNA in situ)
- Slc32a1 (solute carrier family 32 (GABA vesicular transporter), member 1): (TS23, RNA in situ)
- Calm2 (calmodulin 2): (TS26, RNA in situ)
- Col4a3 (collagen, type IV, alpha 3): (TS23, RNA in situ)
- Prodh2 (proline dehydrogenase (oxidase) 2): (TS26, RNA in situ)
- Tpm2 (tropomyosin 2, beta): (TS23, RNA in situ)
- Magi2 (membrane associated guanylate kinase, WW and PDZ domain containing 2): (TS23, RNA in situ)
- Adcy1 (adenylate cyclase 1): (TS26, RNA in situ)
- Sncaip (synuclein, alpha interacting protein (synphilin)): (TS23, RNA in situ)
- Cdkn1c (cyclin dependent kinase inhibitor 1C): (TS26, RNA in situ)
- Itga3 (integrin alpha 3): (TS26, RNA in situ)
- App (amyloid beta precursor protein): (TS26, RNA in situ)
- Dusp6 (dual specificity phosphatase 6): (TS23, RNA in situ)
- Rgs5 (regulator of G-protein signaling 5): (TS23, RNA in situ)
- Heyl (hairy/enhancer-of-split related with YRPW motif-like): (TS23, RNA in situ)
- Reln (reelin): (TS23, RNA in situ)
- Dpep1 (dipeptidase 1): (TS23, RNA in situ)
- Cxcl12 (C-X-C motif chemokine ligand 12): (TS26, RNA in situ)
- Stac2 (SH3 and cysteine rich domain 2): (TS26, RNA in situ)
- Dkk2 (dickkopf WNT signaling pathway inhibitor 2): (TS26, RNA in situ)
- Stard4 (StAR related lipid transfer domain containing 4): (TS23, RNA in situ)
- Capg (capping actin protein, gelsolin like): (TS23, RNA in situ)
- Mtcl1 (microtubule crosslinking factor 1): (TS26, RNA in situ)
- Nphs1 (nephrosis 1, nephrin): (TS26, RNA in situ)
- Gas1 (growth arrest specific 1): (TS26, RNA in situ)
- Ano1 (anoctamin 1, calcium activated chloride channel): (TS23, RNA in situ)
- Cdc14a (CDC14 cell division cycle 14A): (TS26, RNA in situ)
- Npnt (nephronectin): (TS23, RNA in situ)
- Sox7 (SRY (sex determining region Y)-box 7): (TS23, RNA in situ)
- Foxd1 (forkhead box D1): (TS27, RNA in situ); (TS23, RNA in situ)
- Stc2 (stanniocalcin 2): (TS23, RNA in situ)
- Cdh4 (cadherin 4): (TS27, RNA in situ); (TS23, RNA in situ)
- Vip (vasoactive intestinal polypeptide): (TS23, RNA in situ)
- Sox18 (SRY (sex determining region Y)-box 18): (TS23, RNA in situ)
- Tmem72 (transmembrane protein 72): (TS23, RNA in situ)
- Efnb1 (ephrin B1): (TS26, RNA in situ)
- Podxl (podocalyxin-like): (TS26, RNA in situ)
- Tgfb1i1 (transforming growth factor beta 1 induced transcript 1): (TS23, RNA in situ)
- Ltbp1 (latent transforming growth factor beta binding protein 1): (TS23, RNA in situ)
- Cd2ap (CD2-associated protein): (TS26, RNA in situ)
- Dzip1 (DAZ interacting protein 1): (TS23, RNA in situ)
- Kmt2e (lysine (K)-specific methyltransferase 2E): (TS23, RNA in situ)
- Wt1 (WT1 transcription factor): (TS23, immunohistochemistry); (TS27, RNA in situ); 1 more
- P3h2 (prolyl 3-hydroxylase 2): (TS26, RNA in situ)
- Nr1h4 (nuclear receptor subfamily 1, group H, member 4): (TS23, RNA in situ)
- Elavl1 (ELAV like RNA binding protein 1): (TS23, RNA in situ)
- Baz2a (bromodomain adjacent to zinc finger domain, 2A): (TS23, RNA in situ)
- Cyp1b1 (cytochrome P450, family 1, subfamily b, polypeptide 1): (TS23, RNA in situ)
- Nebl (nebulette): (TS23, RNA in situ)
- Fhl2 (four and a half LIM domains 2): (TS23, RNA in situ)
- Angpt2 (angiopoietin 2): (TS23, RNA in situ)
- Lama5 (laminin, alpha 5): (TS26, RNA in situ)
- Rhpn1 (rhophilin, Rho GTPase binding protein 1): (TS23, RNA in situ)
- Vim (vimentin): (TS26, RNA in situ)
- Osr2 (odd-skipped related 2): (TS23, RNA in situ)
- Hapln1 (hyaluronan and proteoglycan link protein 1): (TS23, RNA in situ)
- Tsc22d1 (TSC22 domain family, member 1): (TS26, RNA in situ)
- Eral1 (Era like 12S mitochondrial rRNA chaperone 1): (TS23, RNA in situ)
- Eya4 (EYA transcriptional coactivator and phosphatase 4): (TS23, RNA in situ)
- Nes (nestin): (TS26, RNA in situ)
- Edaradd (EDAR associated via death domain): (TS23, RNA in situ)
- Adamts5 (ADAM metallopeptidase with thrombospondin type 1 motif 5): (TS23, RNA in situ)
- Ptpro (protein tyrosine phosphatase receptor type O): (TS23, RNA in situ)
- Slit2 (slit guidance ligand 2): (TS26, RNA in situ)
- Mgp (matrix Gla protein): (TS23, RNA in situ)
- Cideb (cell death-inducing DNA fragmentation factor, alpha subunit-like effector B): (TS23, RNA in situ)
- Esrra (estrogen related receptor, alpha): (TS23, RNA in situ)
- Sparc (secreted acidic cysteine rich glycoprotein): (TS23, RNA in situ)
- Niban1 (niban apoptosis regulator 1): (TS23, RNA in situ)
- Slc12a2 (solute carrier family 12, member 2): (TS26, RNA in situ)
- Inpp4a (inositol polyphosphate-4-phosphatase, type I): (TS26, RNA in situ)
- Tle4 (transducin-like enhancer of split 4): (TS26, RNA in situ)
- Svopl (SV2 related protein homolog (rat)-like): (TS23, RNA in situ)
- Npy2r (neuropeptide Y receptor Y2): (TS23, RNA in situ)
- Kremen1 (kringle containing transmembrane protein 1): (TS26, RNA in situ)
- Slco2a1 (solute carrier organic anion transporter family, member 2a1): (TS23, RNA in situ)
- Gprc5c (G protein-coupled receptor, family C, group 5, member C): (TS26, RNA in situ)
- Dpf3 (double PHD fingers 3): (TS23, RNA in situ)
- Rora (RAR-related orphan receptor alpha): (TS26, RNA in situ)
- Lrrn2 (leucine rich repeat protein 2, neuronal): (TS26, RNA in situ)
- Ptch1 (patched 1): (TS27, RNA in situ)
- Tgfb2 (transforming growth factor, beta 2): (TS23, RNA in situ)
- Cd55b (CD55 molecule, decay accelerating factor for complement B): (TS26, RNA in situ)
- Nid2 (nidogen 2): (TS23, RNA in situ)
- Spi1 (Spi-1 proto-oncogene): (TS23, RNA in situ)
- Col4a5 (collagen, type IV, alpha 5): (TS23, RNA in situ)
- Chrnb2 (cholinergic receptor nicotinic beta 2 subunit): (TS26, RNA in situ)
- Cd24a (CD24a antigen): (TS23, RNA in situ)
- Susd2 (sushi domain containing 2): (TS23, RNA in situ)
- Actc1 (actin, alpha, cardiac muscle 1): (TS26, RNA in situ)
- Cap2 (cyclase associated actin cytoskeleton regulatory protein 2): (TS23, RNA in situ)
- Csnk1a1 (casein kinase 1, alpha 1): (TS26, RNA in situ)
- Arhgap24 (Rho GTPase activating protein 24): (TS26, RNA in situ)
- Myct1 (myc target 1): (TS23, RNA in situ)
- Gpsm3 (G-protein signalling modulator 3 (AGS3-like, C. elegans)): (TS23, RNA in situ)
- Trib2 (tribbles pseudokinase 2): (TS26, RNA in situ)
- Lgals1 (lectin, galactose binding, soluble 1): (TS23, RNA in situ)
- Tes (testin LIM domain protein): (TS23, RNA in situ)
- Synpo (synaptopodin): (TS23, RNA in situ)
- Eci2 (enoyl-Coenzyme A delta isomerase 2): (TS26, RNA in situ)
- Csrp1 (cysteine and glycine-rich protein 1): (TS23, RNA in situ)
- Krt7 (keratin 7): (TS26, RNA in situ)
- Sgip1 (SH3-domain GRB2-like (endophilin) interacting protein 1): (TS23, RNA in situ)
- Nphs2 (nephrosis 2, podocin): (TS26, RNA in situ)
- Jag1 (jagged 1): (TS23, RNA in situ)
- Ptn (pleiotrophin): (TS23, RNA in situ)
- Col4a1 (collagen, type IV, alpha 1): (TS26, RNA in situ)
- Col18a1 (collagen, type XVIII, alpha 1): (TS23, RNA in situ)
- Hopx (HOP homeobox): (TS23, RNA in situ)
- Id3 (inhibitor of DNA binding 3): (TS23, RNA in situ)
- Myl9 (myosin, light polypeptide 9, regulatory): (TS23, RNA in situ)
- Bcl6b (B cell CLL/lymphoma 6, member B): (TS23, RNA in situ)
- Npr3 (natriuretic peptide receptor 3): (TS23, RNA in situ)
- Tcf21 (transcription factor 21): (TS23, RNA in situ)
- Serpine2 (serine (or cysteine) peptidase inhibitor, clade E, member 2): (TS22, immunohistochemistry) PMID:8306878
- Pgf (placental growth factor): (TS23, RNA in situ)
- Sfi1 (Sfi1 homolog, spindle assembly associated (yeast)): (TS26, RNA in situ)
- Gsn (gelsolin): (TS26, RNA in situ)
- Vegfa (vascular endothelial growth factor A): (TS26, RNA in situ)
- Gpd1 (glycerol-3-phosphate dehydrogenase 1 (soluble)): (TS23, RNA in situ)
- H2-T11-ps (histocompatibility 2, T region locus 11, pseudogene): (TS23, RNA in situ); (TS25, RNA in situ)

Further genes annotated to more specific terms (193):
Mapk1, Kcnj16, Cited2, Dlk2, Crim1, Cdca7l, Rbp1, Farp1, Fgf12, Sod1, Sox8, Plat, Fn1, Hmga1b, Notch2, Lmcd1, Notch3, Sall3, Tgfb1, Dcdc2a, Hoxa10, Cpt1c, Cd248, Zbtb7c, Lrp4,
Smoc2, Rapgef5, Gpx3, Nid1, Ccdc198, Itga4, Ep300, Dll1, Clic4, Arl5a, Lmx1b, Crebbp, Il17rd, Acat2, Lamc2, Slc16a1, Hnf1b, Fzd3, Notch1, Igfbp5, Ptma, Pten, Vangl2, Rala, Zbtb7a,
Dlk1, Spdl1, Bmp7, Tgfbr2, Retreg1, Copb2, Kat8, Timcc, Itgb1, Plxnb1, Itga9, Itga8, Fhod1, Prkcz, Depp1, Arvcf, Cdc42, Nr2f2, Rian, Fzd4, Tie1, Mapk3, Id1, Epas1, Greb1,
Stc1, Gpx2, Ube2k, Pdpn, Dstyk, Sfrp2, Gata3, Mpp3, Eps15l1, Gpc1, Lama1, Nr3c1, Slc39a8, Ahr, Map3k7, Musk, Srgap1, Agtr1b, Ren1, Pcdh15, Sim1, Plekha5, Gpc4, Hmgn2, Gja1,
Csnk1g2, Pald1, Fam199x, Dvl1, Pdgfrb, Hey1, Fgfbp1, Tmem35a, Mafb, Kdr, Scube3, Cux1, Gsx1, Eif3m, Sct, Dock1, Spry4, Vdr, Hnf4a, Slc20a1, Hoxd1, Nr2c1, Fgfr1, Crip2, Ralb,
Plxnd1, Fgf8, Dvl3, Hmga1, Efnb2, Cmtm4, Gli2, Ptp4a3, Tgfbr1, Mtor, Lama4, Gli3, Dyrk1a, Svep1, Id2, Ptpn23, Fgfr2, Ctnnb1, Wnt5b, Nek1, Abr, Agtr1a, Tpbg, Lgr4, Ephb3,
Traf7, Mid2, Adm, Ace2, Pygo2, Plxnb2, Smad9, Sall1, Atoh8, Pcsk6, Lsr, Cep164, Spry2, Foxj2, Kitl, Nsdhl, Ca4, Ngfr, Ctnnbip1, Zfp354c, Serpina1e, Smarcad1, Stk11, Fiz1, Col15a1,
Extl3, Akr1b7, Ptpru, Rcsd1, Ggt1, Mdm2, Psmb3, Cspg4, Pax2, Dach1, Pbx1, Des, Fkbp10, Usp40, Apc, Kat5, Fzd10, Pecam1

Identifier: EMAPA:27943
Parent terms: part of renal cortex; part of early nephron; part of stage IV immature nephron; part of maturing nephron; part of late tubule
Child terms with annotated genes: maturing glomerular tuft (300); Bowman's capsule of maturing renal corpuscle (42); juxtaglomerular arteriole (17)
